ZMYND8
Homo sapiens, miEAA, miRTarBase mature

microRNAs (11):
hsa-miR-92a-3p, hsa-miR-18a-5p, hsa-miR-142-3p, hsa-miR-3140-3p, hsa-miR-30e-5p, hsa-miR-30b-5p, hsa-miR-421, hsa-miR-30d-5p, hsa-miR-30a-5p, hsa-miR-30c-5p, hsa-miR-548d-5p
